Organism: Gallus gallus
Source: Gene Ontology annotations
Aspect: cellular component
Evidence codes: IBA biological aspect of ancestor; IEA electronic annotation

Genes annotated directly (3):
- MCM2 (minichromosome maintenance complex component 2): part of, IEA
- ORC3: part of, IEA; IBA
- ORC6: part of, IEA; IBA

Genes annotated directly: part of, IBA; IEA (5):
- ORC5
- LRWD1 (leucine rich repeats and WD repeat domain containing 1)
- ORC2
- CC2D1B (coiled-coil and C2 domain containing 1B)
- ORC4

GO term: nuclear origin of replication recognition complex
A multisubunit complex that is located at the replication origins of a chromosome in the nucleus.
Identifier: GO:0005664
Synonyms: eukaryotic ORC; nuclear ORC
Parent terms: is a origin recognition complex; is a nuclear protein-containing complex; part of nuclear chromosome
